Kinase: PKCB/Prkcb
Species: Rattus norvegicus
Database: PTMsigDB
Category: kinase substrate sites curated by PhosphoSitePlus

Substrates and sites (7):
- Q99JE6: S1105
- Kcnc1 (potassium voltage-gated channel subfamily C member 1): S503
- Nox1 (NADPH oxidase 1): T429
- Pebp1 (phosphatidylethanolamine binding protein 1): S153
- Th (tyrosine hydroxylase): S31
- Slc2a1 (solute carrier family 2 member 1): S226
- Prkcb (protein kinase C, beta): T642; T314; S661; T324; T17; T635; S16
